Organism: Homo sapiens
Source: Harmonizome dataset DisGeNET Gene-Disease Associations
Set type: disease
Association: gene-disease associations curated from genetic association studies
Measurement: genetic association by data aggregation from genome-wide association and other genetic association studies

Genes (118):
ACACA, ACADS, ACE, ACLY, ADIPOQ, ADRA2C, ADRB1, ADRB2, ADRB3, AGT, AGTR1, ALB, APCS, APOC1, ATP1A3, ATP2A1, ATP2A2, AVP, AVPR2, BAMBI, CAT, CCL2, CCL21, CCN2, CCR7,
CFD, CIDEA, CRP, CS, CSF2, CSF3, CXCL2, CXCL8, CYBB, DSTN, EDN1, EDNRA, EDNRB, ELOVL6, EPHX2, FASN, FBLN5, FIP1L1, GATM, GCG, GDF15, GHRL, GPX4, GRK2, GSK3B,
HAND2, HIF1A, HMOX1, HSPB1, HTR2B, IFNG, IL1B, IL6, INS, ITGB1, KAT8, MAP2K7, MSTN, NFE2L2, NOS2, NOS3, NOX1, NOX4, NPPA, NPPB, NPR1, NR3C2, NRG1, NRIP1, OLR1,
PCK1, PDGFRA, PDPK1, PEBP1, PIK3CG, PLAT, POMC, PON1, PPARG, PPARGC1A, PPP1R1A, PRDX3, PRKAR2B, PRL, PTGS1, PTGS2, PTH, RAC1, RBP4, REN, RETN, ROCK2, SCD, SERPINE1, SIRT1,
SLC9A1, SOD1, SOD2, SOD3, SOX4, TBX20, TFAM, TLR2, TNF, TNFRSF1A, TNNT2, TP53, TUBB, UCN2, UCP1, VEGFA, VWF, XDH

Set: Myocardial Failure
Link: https://www.disgenet.org/browser/0/1/0/C1959583
